Organism: Bos taurus
Source: Gene Ontology annotations
Aspect: molecular function
Evidence codes: IEA electronic annotation

Genes annotated directly (1):
- UROD: enables, IEA

GO term: uroporphyrinogen decarboxylase activity
Catalysis of the reaction: uroporphyrinogen-III = coproporphyrinogen + 4 CO2.
Identifier: GO:0004853
Parent terms: is a carboxy-lyase activity
